Organism: Danio rerio
Source: Gene Ontology annotations
Aspect: biological process
Evidence codes: IMP mutant phenotype

Genes annotated directly (1):
- notch1a (notch receptor 1a): acts upstream of or within, IMP PMID:15042699

GO term: positive regulation of mesodermal cell fate specification
Any process that activates or increases the frequency, rate or extent of mesoderm cell fate specification.
Identifier: GO:0048337
Synonyms: up regulation of mesodermal cell fate specification; up-regulation of mesodermal cell fate specification; upregulation of mesodermal cell fate specification
Parent terms: is a positive regulation of cell fate specification; is a regulation of mesodermal cell fate specification; is a positive regulation of mesodermal cell differentiation
Regulates: positively regulates mesodermal cell fate specification
